Organism: Homo sapiens
Source: Harmonizome dataset CCLE Cell Line Gene CNV Profiles
Set type: cell line
Association: gene-cell line associations by copy number variation of gene across cell lines
Measurement: copy number variation by microarray

High copy number (769):
LOC440704, MEOX2, ENC1, ZBED3, AGGF1, GCNT4, GFM2, NSA2, SNORA47, CRHBP, F2R, NCRUPAR, S100Z, SCARNA18, MIR3977, TMEM167A, POC5, XRCC4, POLK, F2RL2, HMGCR, HAPLN1, NBPF22P, COX7C, SNORD138,
VCAN, CCNH, MIR4280, RASA1, FAM169A, F2RL1, SACK1B, ATP6AP1L, CDC27, RPS23, CERT1, CCL2, BTF3, FOXD1, ZCCHC9, ACOT12, MTRNR2L2, ANKRD34B, ZBED3-AS1, DHFR, ZFYVE16, FAM151B, RASGRF2, CMYA5, OTP,
TENT2, MTX3, JMY, WDR41, LOC644936, THBS4, HOMER1, TBCA, CRSP8P, MSH3, PDE8B, SERINC5, ANKRD31, EDIL3, SLFN5, SLFN11, SLFN12L, SLFN12, SLFN13, RAD51D, FNDC8, NLE1, ARSB, TMEM132E, UTP15,
ANKRA2, TMEM132E-DT, UNC45B, ARHGEF28, NTM, SUZ12, IQGAP2, SCAMP1, LHFPL2, AP3B1, ATG10, ZNF830, CCT6B, FCHO2, TMEM171, TMEM174, YTHDC1, CCL1, CCL13, CCL8, CCL11, CCL7, SPZ1, PCSK5, SH3GL1P1,
LRRC37B, BHMT2, BHMT, MIR5003, DMGDH, TEFM, MIR4733, DPRXP4, RNF135, ADAP2, SLFN14, SNORD7, PEX12, RAD51L3-RFFL, RFFL, AA06, HEXB, MIR365B, MIR4725, MIR193A, UTP6, CDK5R1, LOC730159, ANKRD45, LIG3,
SSBP2, ARGFXP2, EVI2B, OMG, PSMD11, MIR4724, RAB11FIP4, EVI2A, SH3GL1P2, COPRS, GAS2L2, MMP28, PGBDF, RASL10B, AP2B1, TBC1D3H, DHRS11, MRM1, RHOT1, PIGW, ZNHIT3, SUZ12P1, MIR632, ZNF207, ATAD5,
TMEM98, TBC1D29P, LRRC37BP1, NF1, CCL15-CCL14, CCL15, CCL14, TAF15, CCL23, CCL16, RDM1, CCL5, LYZL6, SPACA3, GGNBP2, C17orf75, RHBDL3, PRKG1, MYO19, LHX1, CCL18, CKMT2, CKMT2-AS1, CCL4, CCL3,
CSKMT, UQCC3, UBXN1, SNORA57, C11ORF48, HEATR9, LRRN4CL, GNG3, BSCL2, MIR548Z, MIR548C, INTS5, GANAB, GOSR1, CPD, B3GAT3, EEF1G, ROM1, TUT1, EML3, MTA2, SCGB2A1, SCGB1D1, INCENP, SLC6A4,
BLMH, TMIGD1, RASSF3, SCGB1D2, TAOK3, MIR2909, AATF, LINC02907, SCGB1D4, HNRNPUL2, AHNAK, HNRNPUL2-BSCL2, KRTAP4-11, KRTAP4-12, KRTAP4-1, KRTAP4-6, KRTAP9-1, KRTAP4-3, KRTAP4-5, KRTAP4-2, KRTAP4-4, KRTAP4-9, C17orf78, KRTAP9-4, KRTAP9-9,
TAF6L, TMEM223, TMEM179B, POLR2G, KRT23, KRT20, PIK3C2G, GJD3, SCGB1A1, TTC9C, TOP2A, KRTAP2-1, KRTAP2-2, KRTAP2-3, KRTAP1-1, KRTAP1-5, KRTAP1-3, KRTAP3-3, KRT40, KRTAP3-2, KRTAP3-1, KRT39, RAB3IL1, FTH1, BEST1,
ACACA, KRT12, KRTAP2-4, FLRT1, SCGB2A2, CDC6, MYO1D, TNS4, TADA2A, DUSP14, FADS3, ASIC2, DDX52, KRT10-AS1, KRT10, KRT28, RARA, KRTAP4-8, MIR1908, FADS2, MIR611, TMEM258, FEN1, FADS1, IGFBP4,
MARK2, RCOR2, SYNRG, KRT26, KRT25, KRT27, SOCS7, KRT222, KRT24, LOC441601, HNF1B, LASP1NB, LOC646813, CCR7, MACROD1, EEF1DP3, LASP1, NAA40, MIR4726, MIR4734, OR4C13, SPMAP1, MIR4727, WIPF2, MSL1,
RAPGEFL1, MRPL45, GPR179, SNORA21, RPL23, TPTE2P1, CWC25, PABPC3, LOC440434, FBXO47, SACS, SGCG, EPOP, PCGF2, MLLT6, CISD3, PSMB3, PIP4K2B, NR1D1, ATP12A, C1QTNF9, COX8A, KRTAP4-7, OR4C12, CASC3,
LRRC37A11P, SPATA13-AS1, MIR2276, SPATA13, POSTN, TRPC4, ASRGL1, LINC00327, CPAP, SMARCE1, LINC00547, LINC00571, UFM1, TNFRSF19, KRTAP9-2, MICU2, ZDHHC20, SAP18, SKA3, MRPL57, PCOTH, C1QTNF9B, MIPEP, LOC100131347, PLAAT5,
MIPEPP3, ARHGAP23, BASP1P1, RNF17, PARP4, PLAAT4, LGALS12, PLAAT2, LINC00424, TPTE2P6, SRCIN1, RNU6-67P, MISO1, FGF9, PLAAT3, ZBTB3, LATS2, XPO4, OR8B4, WBP4, SUGT1P3, ZFTA, OTUB1, EXOSC8, ALG5,
MTRF1, MIR5006, NAA16, OR7E37P, RGCC, VWA8-AS1, KBTBD7, VWA8, YWHAEP7, AKAP11, TNFSF11, ARL5C, WASF3, GPR12, CSNK1A1L, SUPT20H, KBTBD6, OR8D4, OR6X1, MIR100, MIRLET7A2, OR4D5, OR6T1, EEF1AKMT1, OR6M1,
TMEM225, OR10S1, MIR4499, OR8B3, OR8B2, OR8D2, OR10G7, OR10G9, OR10G8, OR10G4, THRA, RTN3, OR8B8, SPINDOC, OR8G1, OR8G5, OR8D1, MIR320D1, ELF1, RFXAP, RASL11A, RPL21, SNORD102, SNORA27, FAM216B,
LACC1, CCDC122, PLXDC1, VWA5A, MIR621, SNORA31, TPT1, KCTD4, SLC25A30, SLC25A15, MRPS31, LINC00330, TPT1-AS1, TBCEL, BLID, MAB21L1, CSF3, PANX3, FYRD1, MAP4K2, MEN1, ATL3, MED24, COG3, CCNA1,
DGKH, SERTM1, SMAD9, USP12, LINC00366, GJB6, NECTIN1, SPA17, IL17D, SIAE, IFT88, MIR4493, MIR125B1, MIR100HG, RPL19, STAC2, CACNB1, BSX, LOC341056, HSPA8, CLMP, GTF2F2, NRAD1, NBEA, TPTE2P5,
GPALPP1, SMIM2-IT1, NHLRC3, NUFIP1, CRYL1, GRAMD1B, OR8B12, ENOX1, TSC22D1-AS1, GSDMA, PSMD3, SOHLH2, SPART-AS1, LINC00457, SPART, DCLK1, OR8A1, GJA3, GJB2, FOXO1, LHFPL6, CDC42BPG, TUBA3C, RNU6-52P, BCAS1,
SLC46A3, HYLS1, PUS3, DDX25, PATE4, STT3A, JHY, EI24, ACRV1, CHEK1, PATE1, PATE2, FEZ1, PATE3, SCN3B, SERP2, PROSER1, ZAR1L, ZNF202, UBASH3B, RFC3, TSC22D1, LINC00442, C1QTNF5, MFRP,
RNF26, USP2, MCAM, THY1, LRRC3C, CDON, N4BP2L1, MICOS10P1, N4BP2L2-IT2, LINC00598, LINC00548, STOML3, N4BP2L2, LINC00332, GTF3A, MTIF3, OR8G2P, LNX2, SORL1, GSX1, POLR1D, MIR4305, LINC00421, COG6, ANKRD26P3,
POMP, EPSTI1, FDXACB1, CFAP68, MED1, ROBO3, ROBO4, PTS, PLET1, SLC7A1, FREM2, CRYAB, C11orf52, DIXDC1, HSPB2-C11orf52, HSPB2, CDX2, APOA5, BRCA2, RPUSD4, SENCR, FLI1, PSPC1, KCNJ1, TP53AIP1,
GSEC, SRPRA, SIRAL1, KCNJ5-AS1, TIRAP, FOXRED1, DCPS, ESAM, VSIG2, MSANTD2, KCNJ5, FDX1, IGSF9B, MIR4697, ORMDL3, PDS5B, SIK3-IT1, CRTAM, TMEM218, HEPN1, BACE1, BACE1-AS, HEPACAM, ARHGAP32, BCO2,
TEX12, IL18, TIMM8B, SDHD, KL, MIR194-2, MIR192, RNU6-76P, GRIK4, CEP164, CCDC15, STARD13-AS, ARHGEF35, MTUS2-AS1, LINC00423, UBL3, NRGN, RNF214, PCSK7, LOC100652768, TAGLN, PDX1, SIDT2, FBXL20, BARX2,
PAN3-AS1, URAD, PAN3, FLT1, MPHOSPH8, LINC00550, APOA4, APOC3, APOA1, KIRREL3-AS2, ABCG4, NLRX1, NHERF4, TECTA, DRC12, BUD13, ZPR1, VPS11, H2AX, DPAGT1, C2CD2L, HMBS, HINFP, ARL2, HYOU1,
CBL, ZMYM2, SC5D, PKNOX2, ATXN8OS, ARHGAP20, TRIM29, SLC37A4, CCDC169, CCDC169-SOHLH2, TMPRSS13, NKAPD1, GPHA2, PPP2R5B, EHD1, FXYD2, FXYD6-FXYD2, FXYD6, SNX19, MEDAG, PCDH9-AS2, LINC00544, LINC00297, PCDH20, DSCAML1,
TEX26-AS1, LINC00398, KATNAL1, MIR34C, MIR34B, BTG4, ST3GAL4, KIRREL3-AS3, MIR3167, LOC649133, ATP5F1EP2, SPATA19, ARL2-SNX15, SNX15, SAC3D1, NFRKB, TMEM45B, TLCD5, B3GAT1, POU2F3, B3GAT1-DT, MIR4492, UPK2, PCDH9-AS3, GSDMB,
CXCR5, BCL9L, BATF2, POU2AF2, RNU6-78P, ACAD8, LOC100128239, THYN1, JAM3, NCAPD3, RXFP2, HSPH1, ATG2A, MAJIN, ADAMTS15, AASDHPPT, KBTBD3, SLC37A2, DDX6, LINC00426, HMGB1, APLP2, USPL1, ALG9, TPTE2,
LINC00900, ST14, LOC100132078, TREH, LINC00348, TDRD3, MIR3169, PHLDB1, MTUS2, NAALADL1, RPS25, TRAPPC4, MIR3656, HOATZ, LAYN, PPP2R1B, RPL23AP64, VPS26B, PRDM10-DT, ZC3H12C, ADAMTS8, ZBTB44, PAFAH1B2, MSANTD4, MRPL49,
CDCA5, TM7SF2, FAU, VPS51, ZFPL1, ZNHIT2, CATSPERH, ALOX5AP, MIR4491, POU2AF1, PRDM10, FLT3, SIK3, OAF, KLHL1, CADM1, GLB1L3, SIK2, RDX

Low copy number (1609):
IQCN FAM111B FAM111A RPGRIP1L GNG12-AS1 ARHGAP28 OTX2-AS1 GABRQ TULP1 PAGE2B DNAH6 OTX2 OR5A2 OR5A1 SETD9 REM2 OR5AN1 LOC285847 FUNDC2P2 FBLN1 LOC729966 NAGK WLS MIR5690 MPEG1
MIER3 HMGCLL1 LOC283194 LRP10 DTX4 SOCS5 LOC728084 TRIP11 ARMC12 TBC1D9 TMEM260 FKBP5 PDE4C SUCLG1 GAL TESMIN PPP6R3 MGRN1 UBALD1 NUDT16L1 ANKS3 SLC9A7P1 METAP2 AMDHD1 HAL
LTA4H ELK3 APAF1 MIR4303 MIR1251 MIR135A2 MIR331 MIR3685 CDK17 TMPO-AS1 LOC643770 IKBIP SNORA53 TMEM263 MTERF2 CRY1 RIC8B CKAP4 LOC100505978 TCP11L2 EPHA3 APPL2 NOPCHAP1 C12orf75 SPIC
UTP20 GNPTAB ARL1 SLC17A8 DRAM1 SYCP3 GAS2L3 DEPDC4 WASHC3 PAH LINC00485 SCYL2 ASCL1 TDG HSP90B1 UQCC6 MIR3652 HCFC2 NFYB GLT8D2 NT5DC3 IFNG IL26 SAXO6 IL22
SLC9A9-AS1 CHST2 PRDM4 ASCL4 PWP1 WSCD2 LOC728739 RNASEH2C KAT5 AP5B1 C11orf68 KCNK7 DRAP1 CTSW CCDC85B FIBP FOSL1 ZNRD2 ZNRD2-DT FAM89B EHBP1L1 SCYL1 C22orf46P TOB2 PHF5A
CSDC2 PMM1 TEF POLR3H XRCC6 ACO2 CHADL DESI1 ZC3H7B KCNQ5 CALB1 DECR1 SLC25A3 MRPL21 IGHMBP2 PRR5 NUAK1 AMER1 OR5J2 WDR27 MAP3K1 TMEM47 USP44 CCDC38 MIR5700
CEP83-DT CLLU1-AS1 CLLU1 TMPO LINC00272 GLUL PLEKHG7 TEDDM1 NR2C1 MIR3922 MYBPC1 IGF1 PMCH ACTR6 PARPBP NUP37 C12orf42 ALDH1L2 SLC22A12 SLC22A11 RASGRP2 NRXN2 NBN MIR1237 RPS6KA4
BAD GPR137 TRMT112 KCNK4 CATSPERZ CCDC88B PRDX5 ESRRA PPP1R14B MRPL42 SOCS2-AS1 SOCS2 GUCD1 SNRPD3 GOLGA2P5 BLTP3B NUDT4 SYT12 RHOD SPINK13 MUS81 FKBP2 FERMT3 TRPT1 NUDT22
VEGFB DNAJC4 STIP1 MTSS2 MS4A10 CCDC86 PTGDR2 SNX32 LTBP3 MALAT1 APOBEC3C SNU13 APOBEC3D SNORD43 SNORD83A SNORD83B SNORD139 RANGAP1 L3MBTL2 ATF4 RPS19BP1 SIPA1 MIR4489 RELA MIR4690
OSGIN2 LOC100287944 RFX4 SLC41A2 RDH13 CTNNA2 ASB12 MTMR8 CPT1A RGSL1 CEP83 KERA LUM EPYC CCER1 WASHC4 MIR1827 NEAT1 CDC42EP2 SF1 PYGM RFPL1S RFPL1 SELENOM INPP5J
PLCB3 DAGLA SEC14L2 CCDC157 KIAA1656 RNF215 MTFP1 POM121L10P SF3A1 OSM CASTOR1 TBC1D10A TOP1P2 SMTN LIF PIWIL3 BCRP3 GGT1 LRRC75B ZMAT5 UQCR10 LHFPL7 ASCC2 CRYBB3 LOC100128531
MIR3653 SNORD125 AP1B1 MTMR3 NOL12 GGA1 SH3BP1 CDC42EP1 MFNG LGALS2 LGALS1 CARD10 UBE2N VEZT MIR33A WBP2NL SEPTIN3 CENPM SMIM45 SHISA8 SREBF2 BTG1 KRT19P2 MIR492 ALX1
TSPAN19 SLC6A15 SLC22A25 NEDD1 MIR1343 SLC22A9 SLC22A6 SNHG1 CHRM1 SNORD30 SNORD31 SLC3A2 SNORD22 SNORD25 SNORD27 SNORD26 SNORD29 SNORD28 SLC35E4 SEC14L4 SDC4P SEC14L3 SEC14L6 TCN2 PES1
MIR3200 CFL1 MAP3K11 RXYLT1 MS4A13 MS4A5 MS4A7 MS4A8 MS4A15 MS4A6E ZP1 TMEM132A PRPF19 TMEM109 SLC15A3 LINC00301 TMED3 CEBPD NDUFA12 VAC14-AS1 APOBEC3G APOBEC3F CBX7 CCDC134 SLC22A20P
DNAJB7 ST13 MIR4766 XPNPEP3 SLC25A17 ENTHD1 ATP2B1-AS1 PCNX3 CD44 SNAI2 UBE2V2 MCM4 CLXN ALPK2 LINC00673 SNRPF NTN4 DCN LINC00615 CHPT1 POLA2 LOC100130899 MAP3K21 PDXP APOBEC3H
OVOL1 PIK3IP1 PATZ1 MIR3928 DRG1 PLA2G3 RNF185 LIMK2 BBS10 RHBDD3 LOC400927 CBX6 MYRF MYRF-AS1 RPLP0P2 SYT7 LRRC10B MIR4488 CPSF7 TMEM216 DDB1 TMEM138 CYB561A3 VWCE TKFC
DMC1 KDELR3 MORC2-AS1 MORC2 TUG1 NIPSNAP1 HORMAD2 CABP7 DDX17 SGSM1 NEFH IFT27 LL22NC01-81G9.3 CYTH4 RAC2 MIR659 MIR658 CSF2RB CIMIP4 TST NCF4 MPST SSTR3 IL2RB ANKRD54
GALR3 H1-0 GCAT PHETA2 SMDT1 NAGA EIF3L FOXRED2 EIF3D MEX3C ISX SRRD HPS4 TFIP11 ASPHD2 MN1 NUP160 MIR617 MYF5 MYF6 MIR618 MIR4699 GLIPR1L1 CAPS2 SLC22A10
WDR49 OR5AK2 OR5AK4P NTS RASSF9 WDR74 STX5 SLC22A8 NXF1 DUSP18 GAL3ST1 OSBP2 MS4A14 LRRIQ1 MS4A12 LOC100506472 TAB1 MIEF1 MGAT3 RPL3 RBX1 FAM227A CBY1 TOMM22 JOSD1
DUSP6 ATP2B1 POC1B-GALNT4 GALNT4 CHEK2 MIR548J PPDPFL KICS2 MKRN9P AVPR1A FREM1 TTC41P FRMD8 SLC25A45 TIGD3 DPF2 SAXO4 ADSL DPY19L2 YWHAH-AS1 YWHAH AP1B1P1 RFPL2 RFPL3S RFPL3
RTCB CD5 OSBPL8 EMID1 MAFF NPTXR DNAL4 MIR3909 TOM1 TMEM184B CSNK1E SUN2 SLC16A8 C22orf23 POLR2F LOC643339 MICALL1 THOC5 CYP2D6 CYP2D7 HMGXB4 BAIAP2L2 HSCB UPB1 OGFRP1
TCF20 MIR4764 KIAA1671 MIR3199-1 MIR3199-2 PITPNB TTC28-AS1 GAS2L1 RASL10A EWSR1 NDUFA6 MIR1252 XBP1 CCDC117 OR4C46 OR4A5 TNFRSF13C CSRP2 ZDHHC17 GLIPR1L2 KRR1 GLIPR1 CCDC59 CRYBA4 CRYBB1
APIP OR9G4 OR5AP2 OR5AR1 OR9G1 OR9G9 OR5M1 PPP1R12A RNU12 ATP5MGL CYB5R3 APLNR LRRC55 MCM5 A4GALT OTOGL POLDIP3 EFEMP2 VAC14 EEA1 CACNA1I MIR1281 MRTFA GRAP2 RASD2
APOL6 PAMR1 STAB2 SLC1A2 OOSP2 MS4A3 MS4A6A NKX6-1 FGD6 SLC5A4 LOC339666 CENPF SLC22A24 ZNRF3-AS1 C22orf31 VPS37C CD6 MIR4534 SOX10 PICK1 MS4A4A PVALB C1QTNF6 KCTD17 TMPRSS6
NDUFA6-DT TIMP3 LINC01630 EHF EIF3J EIF3J-DT LINC01619 SPATA18 SGCB LRRC66 DCUN1D4 MIR548F3 E2F7 LIN7A CRYBB2 PHLDA1 NAP1L1 C22orf42 PDHX PRG3 PRG2 OR5T3 OR5T2 OR5M11 OR5M10
SDHAF2 RLIG1 CEP290 TMTC3 ZC3H11D SMYD2 ABTB3 SLC43A1 TIMM10 FBXO7 SSRP1 CNOT12 P2RX3 ARFGAP3 CEP128 KITLG METTL25 MIR924HG NOAZFP IL15 ACSS3 CACNG2 POC1B NAA11 GK2
MEI1 PDGFB SACK1F MCHR1 GTPBP1 OR5AS1 OR5F1 OR7E5P OR5L2 OR10AG1 OR5D18 TRIM51 OR5D16 PISD DEPDC5 MAGEA6 TNFAIP8 MS4A1 ANO4 MRPL16 MS4A2 MIR3162 OR4D11 OSBP OR4D9
CDS1 OR4N2 OR8H2 OR8I2 OR8J3 OR8K5 OR8H3 KCNK13 ANGPT1 OR5T1 OR8K1 OR5M8 OR5M9 OR5M3 OR8H1 OR8K3 OR8U3 OR8J1 OR8U1 OR2T33 OR2T12 USP46 C4orf33 SLC25A24 JADE1
PRDM8 MIR548A2 PTPRQ SLC43A3 TCN1 GLYATL1 PRKDC RTN4RL2 SMTNL1 BTBD18 SELENOH MED19 CLP1 TMX2 ZDHHC5 MIR130A SERPING1 YPEL4 HMOX1 SLC25A51P1 PACSIN2 GLYATL2 GLYAT SRGAP1 PAQR3
BMP2K OR4C16 ANKRD50 OR4A15 OR4A16 TRIM51HP SCFD2 TTLL1 OR5D13 OR5D14 OR5L1 OR5I1 OR5W2 OR10V1 PATL1 APOL5 MB ATP6V1H SFI1 POLR3B CBLIF OR4D10 SLC5A8 SPI1 OR2T6
OR2M7 OR14C36 KCNJ4 PKDREJ GTSE1-DT CDPF1 TTC38 TRMU GTSE1 PPARA HSPA4L PLK4 SLC25A31 INTU ELFN2 SOWAHB CTNND1 ABHD18 MFSD8 TRIOBP TXN2 WDFY3 GRK3 PCAT4 FGF5
ZNRF3 PCDH18 MIAT LARGE-AS1 LINC00989 UBE2L6 COL12A1 LOC100506804 COX7A2 MRPL1 CCNG2 BMP3 RASGEF1B OR4C15 FNIP1 COQ2 HPSE ENOPH1 HNRNPDL TMEM150C LINC00575 MCAT BIK TSPO ANXA3
CD109 EEF1A1 SLC17A5 SYNGR1 LINC01192 OR10V2P SPIDR PRR14L RGS20 TMCC3 PCDH10 TPST2 KHDC3L OOEP DDX43 CGAS MTO1 SERHL ELMOD2 UCP1 CLGN SEZ6L GARIN6 RRP7A BPIFC
IGLL3P CNTF ZFP91 ZFP91-CNTF KHDC1 DPPA5 STX3 OR2T4 PGA5 MIR4762 WNT7B PRR34-AS1 PRR34 LINC00899 LOC730668 MIRLET7A3 MIRLET7B MIR4763 TMX2-CTNND1 GJA10 SRSF12 PNRC1 PM20D2 GABRR1 CASP8AP2
LYRM2 ANTXR2 MDN1 MIR3619 LINC00616 SLC7A11-AS1 NOCT CDC50A CNOT6L CCNI SEPTIN11 APOL2 PRKG2 MIR30A MIR30C2 OGFRL1 PARVG SETD7 PNPLA3 SENP6 PLAC8 HELQ MRPS18C GPAT3 ABRAXAS1
MIR575 FAM135A SDHAF4 TTLL12 PATL2 NR1H4 PLD6 COPS3 SPG11 OR6Q1 OR9I1 OR10W1 OR9Q2 OR10Q1 PAWR OR1S1 OR1S2 RRAGD DUX4L7 NTNG1 KHDC1L SCOC-AS1 SCOC TAAR5 TAAR3P
SNORA33 SNORD101 SNORD100 RPS12 SLC18B1 LINC00326 MIR4465 TAAR6 TAAR8 SLC5A1 OR5B17 OR5B3 OR5B2 OR5B12 OR5B21 LPXN PGRMC2 SLC25A18 THAP9-AS1 THAP9 TCF21 LINC01312 VNN2 VNN3P MIR4464
MIR3662 UBE2J1 TNRC6B RBFOX2 BCLAF1 MTFR2 UPK3A NUP50-DT KIAA0930 MIR1249 RNGTT EFCAB6-AS1 NMBR SLC7A11 CRYBB2P1 LINC01094 CTSL ADAT2 PEX3 MIR4282 FUCA2 LMBRD1 HYMAI SF3B5 SMAD4
APOL1 MIR3668 LINC00472 RTL6 RAB33B SAMM50 COPS4 SEC31A FLCN KCNQ5-AS1 MED9 RASD1 LOC100132735 NHSL1-AS1 CCDC28A CITED2 OR4D6 OR8U8 TAAR1 TAAR2 SLC9A9 COL9A1 TAAR9 KREMEN1 EIF4ENIF1
EP300 LARP1B MGARP NDUFC1 VNN1 LINC01010 ALDH8A1 B2M NAV3 SLC2A12 HMGA1P7 RIBC2 SMC1B LOC645434 MAP3K7 MIRLET7BHG LINC00207 LINC00229 LOC285740 VTA1 LTV1 ATG5 HTR1B LY6D CXCL13
SLC35D3 IL22RA2 OLIG3 LINC01277 MPRIP LYNX1 SMAP1 TCF15 SRXN1 ATPAF2 RABL2B CRADD MIR33B SREBF1 SMCR5 OR9Q1 LOC100507462 LOC100130476 ABRACL REPS1 ANKRD6 TOM1L2 PBOV1 ALOX15P1 C17orf100
MIR4520-1 MIR4520-2 SLC13A5 CERK RARS2 SLC35A1 AKIRIN2 SPACA1 LINC01590 POPDC3 LIN28B-AS1 HTR1E MYB PTCHD3P1 LYZL1 LINC00837 MIR3692 CGA MPPED1 GJB7 TPBG IBTK MTRES1 LINC00898 ZC2HC1B
ADGRG6 MTPAP MYO6 CALN1 RIPPLY2 NHEG1 STX11 CYB5R4 IMPG1 RNF150 PNPLA5 GRAMD4 DRC3 KIAA0753 CSNK2A1 TXNDC17 MED31 PERP MIR3145 HEBP2 PABPC4L AHI1-DT TNFAIP3 ECT2L CNR1
HECA TBX18 SCLT1 MYO18B WAC-AS1 TENT5A ATXN10 ORC3 PRDM1 POPDC1-AS1 LIN54 LIN28B RAB32 KATNBL1P6 TBPL1 APOL3 NUP50 PDE7B BAMBI LYZL2 MAP3K8 MYCT1 FBXO5 MTRF1L VIP
SMIM8 MIR4466 PDE9A FILIP1 LRP6 ELF2 JCAD QRSL1 PLAGL1 CRYBG1 PRSS35 MRAP2 IL20RA LOC153910 FAM13A HACE1 FSTL4 RWDD2A PGM3 PARVB SYT1 NT5M NFAM1 GID4 LINC00838
AHI1 XAF1 SNORD116-5 SNORD116-7 SNORD116-2 SNORD116-9 SNORD116-3 PLXNC1 LRRC30 TFB1M CLDN20 DCPH1 RMND1 NOX3 ZBTB2 MAS1 EPM2A WAC ARFGEF3 AGMO TMTC2 CFAP206 SULT4A1 SERAC1 TRIP13
GTF2H5 SOAT1 SIRAL2 PHACTR2 TMEM242 AKAP12 LINC00499 MGAT4C BACC1 BCL6B MIR497 RNASEK MIR195 SLC16A11 SLC16A13 ALOX12 LOC100506713 RNASEK-C17orf49 MIR497HG CLEC10A SCRT2 ASGR2 RTN4IP1 PLSCR3 ACADVL
MIR324 ELP5 PHF23 DVL2 CTDNEP1 GABARAP CLDN7 SLC2A4 SNAP91 CEP162 ASGR1 YBX2 PEX7 FBXO30 NLGN2 TMEM256-PLSCR3 TMEM256 BEND3 MIR3201 HNRNPD TRIB3 RBCK1 ULBP3 RAET1K RAET1E
RAET1G ULBP2 ULBP1 LRP11 SHISAL1 NT5E HEY2 FBXO39 HDDC2 LOC643623 CELSR1 C6orf58 RNF146 KIAA0408 MTCL3 LINC00668 RSPO3 HMGN3-AS1 MRPL18 PNLDC1 TCP1 SNORA29 SNORA20 RRP7BP PLA2G6
LOC729603 HMGN3 ALOX12P2 ZNF292 ACAT2 LOC100129518 AIRN IRAK1BP1 IYD TBC1D20 DOP1A HBS1L SYNJ2-IT1 NUP43 CCDC149 TNK1 LOC100128176 GPS2 EIF5A NEURL4 ACAP1 ADGB FABP7 SMPDL3A CLVS2
ACR ARHGAP8 RGS17 PCNX2 MIR604 LCA5 MIR938 RNF217-AS1 ELOVL4 DLG4 PPIL4 STX7 HIVEP2 CHRNB1 ME1 LOC644669 SPEM2 SPEM1 TMEM102 FGF11 HINT3 TRMT11 NHSL1 TRIM48 RAET1L
SNHG5 SNORD50A SNORD50B RAET1E-AS1 ZBTB4 MIR4535 PLPBP ERLIN2 TMEM95 ECHDC1 CNKSR3 SYNCRIP LOC284933 CENPW LPAL2 UBE3D LOC100507557 TIAM2 TEKT1 WTAP C6orf163 NF2 TTC28 PDSS2 PHIP
SNX9 KIT SNX14 GJA1 MAPK8IP2 DYNLT1 APOL4 B3GAT2 PIEZO2 MIR3918 KATNA1 ZC3H12D SUMO4 GINM1 BACH2 BCL2L14 SIM1 PCMT1 IFNGR1 SERINC1 SYTL3 SLC22A3 RNF217 COL19A1 LOC90834
STXBP5 POU3F2 PIM3 IL17REL ADGRA2 KCTD11 IGF2R MIR1233-2 MIR1233-1 SLC22A1 OSTCP1 ZBED4 ALG12 SERHL2 CTSB TMEM244 SCO2 SYCE3 KLHDC7B POPDC1 GRM1 ARHGAP18 SYNJ2 PHF21B ARSA
THBS2 TMEM181 TTK TAB2 CCDC170 TUBGCP6 MAP3K5 HSF2 LOC100422737 RPL23AP82 EZR NDUFAF4 BRD1 LMF2 MIOX NCAPH2 AUTS2 ADM2 FBXL4 MOV10L1 AIG1 SMLR1 RAI1 SLC22A2 CCNC
PRDM13 TAGAP SCAF8 PXDNL LDLRAD4 HDAC10 MAPK12 PLG CHKB-DT MIR2113 ANKK1 NCAM1-AS1 MIR4643 EFCAB6 TMPRSS5 SCUBE1 SHANK3 PCDHA11 SOD2 OPRM1 LINC01013 MCHR2-AS1 MCHR2 COQ3 PANX2
PNISR CCN2 CTAGE9 OR2A4 GABRR2 ENPP1 MMS22L MIR4301 MANEA TPD52L1 AGPAT4-IT1 ARG1 THEMIS TSTD3P RSPH3 CLDN25 TYMP MAPK11 UST LINC01621 MAP3K4 TTC12 ESR1 FNDC1 MED23
SHPRH ENPP3 NXPE2 BRD7P3 PLN PLEKHG1 FHL5 UFL1 AGPAT4 LOC100287632 MLC1 LAMA1 SAMD5 VGLL2 NUS1 USP45 MAML3 HTR3A ZW10 USP28 PLXNB2 SAMD3 TBP RFX6 PDCD2
PSMB1 CHKB IPCEF1 LOC154449 MIR4644 DLL1 FAXC FAM120B SCD5 GPR63 FRAS1 HS3ST5 LINC02901 AKAP7 ASF1A HTR3B C6orf120 DYNLT2 PHF10 REXO2 PPFIA2 ERMARD RSPH4A TSPYL4 DENND6B
RFPL4B EYA4 TYW3 GPRC6A KPNA5 FAM162B ZUP1 FAM229B CCN6 TUBE1 SEC63 AMD1 GTF3C6 RPF2 SLC60A2 SH3BGRL2 COL10A1 NT5DC1 GPR6 BCKDHB TRAF3IP2-AS1 TRAF3IP2 NXPE4 DDO SLC22A16
NNMT PTPN14 LOC285762 CALHM6 MCM9 CALHM5 MIR548B FUT9 SYN3 LINC00242 LAMA4 FDFT1 MAP7 PPP1R14C RWDD1 LATS1 L3MBTL3 ZBTB24 CD164 SMPD2 MICAL1 PPIL6 UTRN CFAP299 NR2E1
OSTM1 TULP4 GSTM2P1 SLC16A10 TPI1P3 TBC1D32 SELENOO TRABD REV3L CDC40 RMST C11orf71 TSPYL1 PCDHA10 CALHM4 FRK CRELD2 EPHA7 GOPC DCBLD1 ZBTB16 NXPE1 RBM7 SESN1 CEP57L1
FAM184A MARCKS MROCKI CCDC162P HDAC2 SNX3 CDK19 CAHM ASCC3 PREP EPB41L2 DRD2 PCDHA9 TRAPPC3L FYN LINC00602 LINC00574 LPA SBF1 SMARCA2 PCDHA2 PCDHA3 PCDHA1 PCDHA6 PCDHA7
PCDHA4 PCDHA5 PCDHA8 NCAM1 DKFZp451B082 MAN1A1 TSG1 ARID1B SACK1G ARMC2 ETV6 FIG4 TBC1D22A AK9 PACRG-AS1 TBXT PRR18 SFT2D1 MPC1 LOC100289495 DACT2 ZDHHC14 MIR1913 SOBP CHST11
ARHGAP42 LINC00222 PKIB MIR3939 KLHL32 PPP6R2 METTL24 TXLNB RPS6KA2-IT1

Gene list: COLO678
